Phenotype: prothoracic leg taste bristle
Species: Drosophila melanogaster
Database: FlyBase phenotype annotations (phenotypic class, or the anatomical structure affected)
Description: Spine shaped gustatory bristle, between 12-45 micrometers long, found on the prothoracic (1st) leg of the adult. There are approximately 37 of these bristles per female prothoracic leg, and 50 per male prothoracic leg (Stocker, 1994).
Identifier: FBbt:00004253
Synonyms: 1st leg gustatory bristle; 1st leg taste bristle; prothoracic leg gustatory bristle
Parent terms: is a prothoracic leg sensillum; is a leg taste bristle; is a prothoracic bristle
Child terms with annotated genes: prothoracic leg tarsal taste bristle (1)

Genes whose perturbation gives this phenotype (1):
- Poxn (Pox neuro): Poxn<ΔM22-B5> PMID:12421707

Further genes annotated to more specific terms (1):
- Ir56b (Ionotropic receptor 56b)
